Corneal dystrophy
Homo sapiens, Enrichr library DisGeNET

Set type: genes associated with a disease
Resource: https://www.disgenet.org

Genes (27):
- TGFBI (transforming growth factor beta induced)
- TACSTD2 (tumor associated calcium signal transducer 2)
- FAS (Fas cell surface death receptor)
- LOX (lysyl oxidase)
- CDB2
- VSX1 (visual system homeobox 1)
- OVOL2 (ovo like zinc finger 2)
- ACD (ACD shelterin complex subunit and telomerase recruitment factor)
- VPS35 (VPS35 retromer complex component)
- ZEB1 (zinc finger E-box binding homeobox 1)
- SLC4A11 (solute carrier family 4 member 11)
- STS (steroid sulfatase)
- AGBL1 (AGBL carboxypeptidase 1)
- PRDM5 (PR/SET domain 5)
- MBTPS2 (membrane bound transcription factor peptidase, site 2)
- KRT12 (keratin 12)
- PAX6 (paired box 6)
- KRT3 (keratin 3)
- TBCD (tubulin folding cofactor D)
- ZNF469 (zinc finger protein 469)
- UBIAD1 (UbiA prenyltransferase domain containing 1)
- SAT1 (spermidine/spermine N1-acetyltransferase 1)
- COL8A2 (collagen type VIII alpha 2 chain)
- GLA (galactosidase alpha)
- SPARC (secreted protein acidic and cysteine rich)
- COL8A1 (collagen type VIII alpha 1 chain)
- CHST6 (carbohydrate sulfotransferase 6)
